# cytosolic aryl hydrocarbon receptor complex

Organism: Homo sapiens
Source: Gene Ontology annotations
Aspect: cellular component
Evidence codes: TAS traceable author statement

An aryl hydrocarbon receptor complex found in the cytosol, in which the ligand-binding subunit AhR is not bound to ligand; consists of AhR, two molecules of HSP90, the protein kinase c-Src, and the immunophilin XAP2/AIP.

Genes annotated directly (1):
- AHR (aryl hydrocarbon receptor): part of, TAS PMID:19538249

Identifier: GO:0034752
Synonyms: cytosolic AhR complex; cytosolic AHRC
Parent terms: is a aryl hydrocarbon receptor complex; part of cytosol
